Organism: Homo sapiens
Source: Harmonizome dataset DGIdb Drug Targets 2026
Set type: drug
Association: protein-drug associations by data aggregation and curation
Measurement: association by data aggregation

Genes (9):
EPO, PLG, NPSR1, ESR1, ALDH1A1, AR, NFE2L2, EHMT2, CYP3A4

Gene set: OXYMETHOLONE
Link: https://dgidb.org/results?searchType=drug&searchTerms=OXYMETHOLONE
